# PD120687

Organism: Homo sapiens
Source: Probes & Drugs

Targets (9):
- FFP: biochemical pActivity 4.3
- GFER (growth factor, augmenter of liver regeneration): biochemical pActivity 5.6
- KDM4E (lysine demethylase 4E): biochemical pActivity 4.6
- MAPK1 (mitogen-activated protein kinase 1): biochemical pActivity 4.45
- MAPT (microtubule associated protein tau): biochemical pActivity 4.65
- NPC1 (NPC intracellular cholesterol transporter 1): biochemical pActivity 5.45
- NPSR1 (neuropeptide S receptor 1): biochemical pActivity 5.0
- RAB9A (RAB9A, member RAS oncogene family): biochemical pActivity 5.4
- RORC (RAR related orphan receptor C): biochemical pActivity 5.72
